Organism: Homo sapiens
Source: ChEA3 tissue library, endocrine glands
Content: genes co-expressed with the factor in samples of this tissue

Co-expressed genes (300):
TCERG1, CEP78, TPK1, RPS27P29, CYP2R1, RP11-57C19.2, CFAP20DC, RASA2, TUSC3, GLIPR1L2, MTCL1, ZNF670-ZNF695, RP11-613F7.1, H3P36, PHACTR3, RP11-797H7.1, SLC6A4, NDNF, COX4I1P2, MTCO2P2, UBE2F-SCLY, DAOA, CYP51A1P1, TMPRSS7, SLC7A10,
TCF7L2, ATMIN, MTHFD2P2, FAM47B, HSPB2-C11orf52, ARF1P2, PLS1, HSPB2, EEF1GP3, GOLGA6L1, CCT8P1, IRGM, EEF1GP7, RP11-111F16.2, GAPDHP62, TIMM10B, RP4-803A2.1, LIN7B, MDGA1, RP1-228H13.1, ST13P15, REEP6, KIRREL3, RP5-961K14.2, SPATA2L,
RP4-701O16.5, SLC45A3, ALOX15, ARID2, EXOSC2, RP11-9D8.1, SH2D3C, SPATA31C1, RPS12P26, LDHAL6A, FOLH1, CADPS, VWA2, ARHGEF28, FSD1L, MAS1, RP3-403A15.5, ZFX, DYNC1I2, CA6, ZDHHC15, TMC7, PAQR7, C9orf72, EIF4EBP2,
NDUFB6, TXNDC5, BAIAP2L1, ZNF366, TAF3, AP2S1, SYT16, CMPK2, AL354822.1, ANAPC13, TIGAR, ZBP1, HSPE1P10, HHIPL1, AC092933.4, ZNF114, SLC30A3, PAOX, DAPK1, APOF, GINS1, DENND2A, MLKL, RABAC1, JTB,
PDE6A, PGM2L1, ACOT13, MTND5P9, CCT8, ITK, SNCAIP, WNT9B, ZNF879, POLR2J4, PITPNM3, RAB42, C6orf141, POP1, TMA16, DCAF16, RPL23AP74, CCDC196, ANKEF1, SPNS2, GNE, PODNL1, DYNC2H1, GIPC2, CMSS1,
CDH9, GCNT2, NRN1L, DDX18, ANKRD29, MAN1A2, KCNV1, HERPUD2, CYB5R4, URM1, RPL21P8, LYRM9, LTO1, REEP2, KIF23, PRSS27, KLHL33, METTL22, SIDT1, STX5, PSMB7, RRP1, TPGS1, GTPBP3, NUP42,
SCN3B, GNL3L, RPS4XP17, SEH1L, SIRPB2, CTF1, MTND2P16, KCNA7, IGHVII-44-3, STMN3, OPRD1, CES4A, LRP3, SPTSSA, TMX1, LANCL3, RTBDN, RP11-294O2.1, RP11-7D5.2, VTI1A, RALGPS2, CTC-543D15.1, MTMR9, SMIM11, HAT1,
KRR1, TOPORS, C5AR2, NAGPA, CDK19, RNASEH2A, SERPINA10, TYW5, UBE2V2, BCL2L14, YME1L1, LRRTM1, ZNF527, TP53INP2, RP11-544A12.5, PAK3, TSPAN10, ZNF615, DNAJC18, DNM2, PUS3, GSTCD, CRCP, LLPH, SDR42E1,
B3GALNT2, TMED1, STIL, TRIM46, MAMDC4, REXO1L1P, NANS, QNG1, ZNF197, TAOK3, CUL9, GNAI3, RAB3IP, ZNF432, ZNF551, CTB-134H23.3, PEAK3, PPIL6, ADGRF2P, FER1L6, ABCB9, AP005901.1, DSN1, ZNF826P, ZSCAN5A,
WDR55, RHBDD1, AGTPBP1, ZFR2, AC004453.8, ABHD1, DMBX1, WDR47, ZFP14, NBPF3, RCSD1, SPACA9, RPL21P135, PLEK2, TRIM7, TPRG1, MYO18A, R3HDM1, RPP38, GJD2, ZGRF1, GAPDHP72, SHISAL2A, POU6F1, UBE2V1,
NPC1L1, STIM2, C2orf92, TRIM11, PUS7, RRM1, GFUS, RP11-203F10.6, PHLPP2, REV3L, RNF4, IBTK, PPP1R13L, PLEKHH2, ELF2, SGCE, TERF1, PPIF, UGGT2, RAD51D, PTK6, NPAT, NPM1P34, NOL12, OR1AB1P,
MYEF2, TPH2, PIWIL2, STXBP3, SSR3, CRPPA, SSPOP, PRPSAP1, UTP23, STK3, ARSK, KCNB1, SETD4, METTL16, SEPTIN6, COX19, SLC9A7, KDM2B, RAPGEF6, SPC24, NETO2, STK4, RP11-473P24.2, EMSY, GALNT9

Transcription factor: ZNF180 (zinc finger protein 180)
